Organism: Homo sapiens
Source: miEAA, miRPathDB GO Biological process mature

microRNAs (6):
hsa-miR-497-5p, hsa-miR-424-5p, hsa-miR-15b-5p, hsa-miR-503-5p, hsa-miR-15a-5p, hsa-miR-6838-5p

microRNA set: regulation of activin receptor signaling pathway
